Transcription factor: MYB77 (AT3G50060) (part 1 of 6)
Species: Arabidopsis thaliana
Database: AGRIS AtRegNet

DAP-seq targets, PMID 27203113 (16407):
2-Cys Prx B, 3BETAHSD/D1, 3BETAHSD/D2, 3xHMG-box1, 3xHMG-box2, 4CL1, 4CL2, 4CL3, 4CL8, 5PTASE11, 5PTase12, 5PTASE13, 5PTase14, A/N-InvD, A7, AAC1, AAE1, AAE11, AAE13, AAE14, AAE15, AAE3, AAE5, AAK6, AAO2,
AAO3, AAP1, AAP2, AAP3, AAP4, AAP5, AAP6, AAP7, AAP8, AAPT2, AAR3, AARE, AAT, AAT1, AATP1, ABA1, ABA2, ABA4, ABC4, ABCA1, ABCA2, ABCA3, ABCA5, ABCA7, ABCA8,
ABCB1, ABCB11, ABCB12, ABCB13, ABCB15, ABCB16, ABCB17, ABCB19, ABCB2, ABCB20, ABCB21, ABCB22, ABCB23, ABCB24, ABCB25, ABCB27, ABCB28, ABCB29, ABCB3, ABCB5, ABCB6, ABCB7, ABCB9, ABCC1, ABCC10,
ABCC11, ABCC12, ABCC13, ABCC14, ABCC2, ABCC8, ABCD1, ABCE3, ABCF2, ABCF3, ABCF5, ABCG1, ABCG11, ABCG12, ABCG13, ABCG14, ABCG15, ABCG16, ABCG17, ABCG18, ABCG19, ABCG20, ABCG21, ABCG23, ABCG25,
ABCG26, ABCG29, ABCG30, ABCG31, ABCG32, ABCG33, ABCG34, ABCG35, ABCG38, ABCG39, ABCG4, ABCG40, ABCG41, ABCG42, ABCG43, ABCG6, ABCG7, ABCG8, ABCG9, ABCI10, ABCI12, ABCI13, ABCI15, ABCI16, ABCI20,
ABCI7, ABCI8, ABCI9, ABF1, ABF2, ABF3, ABF4, ABI1, ABI2, ABI3, ABIL1, ABIL2, ABIL3, ABO1, ABO3, ABO6, ABR1, ABS2, ACA.l, ACA1, ACA10, ACA11, ACA2, ACA4, ACA6,
ACA7, ACA8, ACA9, ACBP2, ACBP4, ACBP6, ACC2, ACD11, ACD2, ACD6, ACHT1, ACI1, ACL, ACLA-1, ACLA-2, ACLB-2, ACO2, ACOS5, ACP1, ACP2, ACR10, ACR12, ACR3, ACR4, ACR5,
ACR7, ACR8, ACR9, ACS, ACS10, ACS2, ACS4, ACS5, ACS6, ACS7, ACS8, ACS9, ACT11, ACT12, ACT4, ACT7, ACX1, ACX3, ACX4, ACX5, ACX6, ADAP, ADC2, ADCL, ADF1,
ADF3, ADF4, ADF5, ADF9, ADG1, ADH1, ADK1, ADNT1, ADPG1, ADR1-L1, ADR1-L2, ADS1, ADS2, ADT4, ADT5, ADT6, AE7, AFB2, AFB3, AFB4, AFH1, AFO, AFP2, AFP3, AFR,
AGAL1, AGB1, AGC1.5, AGC2-1, AGD1, AGD11, AGD2, AGD5, AGD6, AGD8, AGF1, AGF2, AGG3, AGL102, AGL103, AGL12, AGL13, AGL14, AGL16, AGL19, AGL31, AGL33, AGL36, AGL38, AGL41,
AGL42, AGL44, AGL46, AGL49, AGL50, AGL52, AGL53, AGL55, AGL56, AGL6, AGL61, AGL65, AGL72, AGL75, AGL76, AGL77, AGL79, AGL8, AGL81, AGL82, AGL83, AGL86, AGL89, AGL91, AGL94,
AGL96, AGL97, AGL99, AGO1, AGO10, AGO2, AGO3, AGO4, AGO5, AGO6, AGO7, AGO9, AGP1, AGP11, AGP13, AGP14, AGP16, AGP17, AGP18, AGP19, AGP20, AGP21, AGP22, AGP23, AGP24,
AGP26, AGP27, AGP3, AGP30, AGP31, AGP4, AGP41, AGP5, AGP7, AGP9, AGT, AGT3, AHA10, AHG1, AHG11, AHG2, AHL1, AHL18, AHL19, AHL20, AHL22, AHP1, AIG2, AIG2L, AIL5,
AIL6, AIM1, AIP2, AIP3, AIR12, AIR3, AIR9, AK-HSDH I, AK-HSDH II, AKN2, AKR4C10, AKR4C11, AL1, AL4, AL6, ALA1, ALA2, ALA3, ALATS, ALB3, ALB4, ALC, ALDH10A9, ALDH11A3, ALDH12A1,
ALDH2B7, ALDH2C4, ALDH3F1, ALDH3H1, ALDH5F1, ALDH6B2, ALDH7B4, ALE2, ALF4, ALF5, ALG3, ALIS5, ALKBH2, ALMT1, ALMT12, ALN, ALP, ALPHA DOX2, alpha-ADR, ALPHA-SNAP1, ALPHA-SNAP2, ALS3, ALY1, ALY3, ALY4,
AME3, AMP1, AMS, AMSH3, AMT1;2, AMT1;4, AMT1;5, AMT2, AMY2, AMY3, ANAC026, ANAC087, ANK1, ANL2, ANN6, ANNAT3, ANNAT4, ANNAT8, ANT1, ANTR2, ANX1, ANX2, AO, AO1, AO4,
AOAT2, AOC1, AOC2, AOC3, AOC4, AOP1, AOR, AOS, AOX1A, AOX1B, AOX1C, AOX1D, AP3, AP4.3A, APA1, APC1, APC10, APC6, APC8, APD1, APD4, APEM9, APG10, APG2, APG3,
APG5, APG7, APG9, APK, APK1A, APK2A, APK2B, APL, APL3, APL4, APM1, APO2, APR1, APR3, APRL5, APRL6, APRR2, APRR4, APS3, APS4, APT1, APT2, APT4, APTX, APX1,
APX2, APX3, APX5, APX6, APY1, APY2, AQI, AR401, AR781, ARA-2, ARA1, ARA12, ARA4, ARA7, ARABIDILLO-1, ARAC5, ARAD2, ARC3, ARC6, ARCK1, ARD1, ARD4, AREB3, ARF1, ARF10,
ARF11, ARF16, ARF19, ARF2, ARF21, ARF4, ARF6, ARF8, ARF9, ARFA1D, ARFA1F, ARFB1A, ARFB1C, ARG1, ARGAH1, ARGAH2, ARGOS, ARI1, ARI2, ARI3, ARI4, ARI6, ARI7, ARI8, ARIA,
ARK3, ARL, ARL2, ARLA1A, ARLA1D, ARO1, ARO2, ARO3, ARP, ARP1, ARP2, ARP4A, ARP5, ARP6, ARP7, ARP8, ARP9, ARPC1A, arpc2b, ARPC3, ARPC4, ARPN, ARR3, ARR4, ARR6,
ARR7, ARR9, ArRABA1h, ARSK1, ARV1, ARV2, AS2, ASA1, ASAT1, ASD2, ASE1, ASE2, ASE3, ASF1B, ASG1, ASG5, ASG8, ASHH3, ASHR2, ASIL2, ASL1, ASL15, ASL5, ASML2, ASN2,
ASN3, ASP1, ASP2, ASP3, ASP4, ASP5, ASPG1, ASPGA1, ASPGB1, AST56, AST91, ASY2, ASY3, AT-HF, AT-HSFA7B, AT-HSFB2B, AT-IE, AT14A, AT1G01073, AT1G01080, AT1G01115, AT1G01130, AT1G01170, AT1G01180, AT1G01210,
AT1G01230, AT1G01250, AT1G01270, AT1G01310, AT1G01320, AT1G01355, AT1G01390, AT1G01453, AT1G01490, AT1G01500, AT1G01570, AT1G01660, AT1G01710, AT1G01725, AT1G01730, AT1G01770, AT1G01800, AT1G01830, AT1G01920, AT1G01940, AT1G01980, AT1G01990, AT1G02030, AT1G02040, AT1G02060,
AT1G02070, AT1G02080, AT1G02110, AT1G02136, AT1G02180, AT1G02210, AT1G02228, AT1G02260, AT1G02290, AT1G02305, AT1G02360, AT1G02370, AT1G02380, AT1G02391, AT1G02405, AT1G02420, AT1G02460, AT1G02470, AT1G02550, AT1G02570, AT1G02590, AT1G02650, AT1G02660, AT1G02670, AT1G02710,
AT1G02740, AT1G02760, AT1G02770, AT1G02810, AT1G02813, AT1G02890, AT1G02965, AT1G02990, AT1G03010, AT1G03030, AT1G03040, AT1G03070, AT1G03100, AT1G03106, AT1G03180, AT1G03200, AT1G03210, AT1G03220, AT1G03230, AT1G03240, AT1G03250, AT1G03280, AT1G03290, AT1G03320, AT1G03365,
AT1G03370, AT1G03440, AT1G03457, AT1G03520, AT1G03540, AT1G03610, AT1G03620, AT1G03640, AT1G03670, AT1G03700, AT1G03720, AT1G03730, AT1G03743, AT1G03810, AT1G03820, AT1G03830, AT1G03890, AT1G03910, AT1G03920, AT1G03935, AT1G04000, AT1G04030, AT1G04040, AT1G04140, AT1G04150,
AT1G04171, AT1G04210, AT1G04230, AT1G04280, AT1G04320, AT1G04330, AT1G04380, AT1G04425, AT1G04430, AT1G04445, AT1G04457, AT1G04470, AT1G04480, AT1G04490, AT1G04500, AT1G04501, AT1G04560, AT1G04570, AT1G04625, AT1G04650, AT1G04670, AT1G04680, AT1G04684, AT1G04700, AT1G04720,
AT1G04770, AT1G04778, AT1G04800, AT1G04810, AT1G04830, AT1G04840, AT1G04850, AT1G04880, AT1G04910, AT1G04960, AT1G04985, AT1G04990, AT1G05020, AT1G05040, AT1G05061, AT1G05085, AT1G05140, AT1G05150, AT1G05170, AT1G05210, AT1G05220, AT1G05240, AT1G05250, AT1G05280, AT1G05290,
AT1G05291, AT1G05310, AT1G05320, AT1G05330, AT1G05340, AT1G05370, AT1G05430, AT1G05440, AT1G05450, AT1G05520, AT1G05540, AT1G05562, AT1G05575, AT1G05577, AT1G05615, AT1G05640, AT1G05650, AT1G05660, AT1G05670, AT1G05700, AT1G05780, AT1G05785, AT1G05790, AT1G05805, AT1G05835,
AT1G05870, AT1G05910, AT1G05920, AT1G05930, AT1G05960, AT1G05970, AT1G05980, AT1G06002, AT1G06010, AT1G06090, AT1G06100, AT1G06148, AT1G06149, AT1G06240, AT1G06250, AT1G06270, AT1G06320, AT1G06340, AT1G06360, AT1G06470, AT1G06475, AT1G06480, AT1G06500, AT1G06510, AT1G06560,
AT1G06590, AT1G06630, AT1G06640, AT1G06700, AT1G06710, AT1G06730, AT1G06760, AT1G06790, AT1G06830, AT1G06880, AT1G06890, AT1G06930, AT1G06980, AT1G06990, AT1G07020, AT1G07025, AT1G07030, AT1G07080, AT1G07119, AT1G07160, AT1G07170, AT1G07175, AT1G07190, AT1G07210, AT1G07220,
AT1G07280, AT1G07300, AT1G07330, AT1G07473, AT1G07476, AT1G07500, AT1G07520, AT1G07550, AT1G07560, AT1G07580, AT1G07650, AT1G07680, AT1G07700, AT1G07728, AT1G07760, AT1G07795, AT1G07820, AT1G07840, AT1G07850, AT1G07970, AT1G07990, AT1G08050, AT1G08110, AT1G08120, AT1G08125,
AT1G08165, AT1G08170, AT1G08180, AT1G08210, AT1G08270, AT1G08315, AT1G08390, AT1G08410, AT1G08530, AT1G08580, AT1G08610, AT1G08710, AT1G08735, AT1G08845, AT1G08870, AT1G08890, AT1G08900, AT1G08910, AT1G08985, AT1G09010, AT1G09050, AT1G09060, AT1G09130, AT1G09150, AT1G09160,
AT1G09190, AT1G09245, AT1G09250, AT1G09260, AT1G09280, AT1G09310, AT1G09370, AT1G09390, AT1G09421, AT1G09440, AT1G09460, AT1G09510, AT1G09550, AT1G09660, AT1G09665, AT1G09710, AT1G09730, AT1G09750, AT1G09794, AT1G09812, AT1G09870, AT1G09880, AT1G09890, AT1G09920, AT1G09932,
AT1G09980, AT1G10020, AT1G10040, AT1G10050, AT1G10090, AT1G10110, AT1G10120, AT1G10140, AT1G10150, AT1G10220, AT1G10280, AT1G10300, AT1G10310, AT1G10320, AT1G10330, AT1G10380, AT1G10385, AT1G10400, AT1G10417, AT1G10455, AT1G10490, AT1G10538, AT1G10586, AT1G10588, AT1G10610,
AT1G10640, AT1G10650, AT1G10652, AT1G10657, AT1G10660, AT1G10690, AT1G10717, AT1G10740, AT1G10747, AT1G10750, AT1G10790, AT1G10820, AT1G10850, AT1G10865, AT1G10890, AT1G10900, AT1G10990, AT1G11010, AT1G11040, AT1G11050, AT1G11060, AT1G11070, AT1G11110, AT1G11112, AT1G11145,
AT1G11160, AT1G11170, AT1G11175, AT1G11200, AT1G11210, AT1G11220, AT1G11230, AT1G11240, AT1G11265, AT1G11320, AT1G11330, AT1G11340, AT1G11360, AT1G11370, AT1G11380, AT1G11410, AT1G11440, AT1G11480, AT1G11590, AT1G11608, AT1G11655, AT1G11660, AT1G11670, AT1G11710, AT1G11730,
AT1G11740, AT1G11770, AT1G11800, AT1G11850, AT1G11860, AT1G11880, AT1G11905, AT1G11915, AT1G11940, AT1G11950, AT1G11970, AT1G11990, AT1G12000, AT1G12015, AT1G12020, AT1G12030, AT1G12050, AT1G12080, AT1G12100, AT1G12180, AT1G12190, AT1G12230, AT1G12244, AT1G12250, AT1G12320,
AT1G12330, AT1G12340, AT1G12380, AT1G12390, AT1G12411, AT1G12450, AT1G12451, AT1G12460, AT1G12470, AT1G12490, AT1G12540, AT1G12570, AT1G12590, AT1G12600, AT1G12630, AT1G12650, AT1G12665, AT1G12670, AT1G12730, AT1G12805, AT1G12830, AT1G12845, AT1G12930, AT1G12938, AT1G12960,
AT1G12990, AT1G13130, AT1G13160, AT1G13190, AT1G13200, AT1G13230, AT1G13240, AT1G13350, AT1G13360, AT1G13370, AT1G13460, AT1G13470, AT1G13485, AT1G13500, AT1G13520, AT1G13540, AT1G13550, AT1G13605, AT1G13608, AT1G13630, AT1G13650, AT1G13670, AT1G13720, AT1G13730, AT1G13750,
AT1G13755, AT1G13780, AT1G13810, AT1G13820, AT1G13920, AT1G13930, AT1G13940, AT1G13970, AT1G14010, AT1G14020, AT1G14040, AT1G14048, AT1G14160, AT1G14170, AT1G14180, AT1G14190, AT1G14240, AT1G14260, AT1G14270, AT1G14300, AT1G14315, AT1G14330, AT1G14345, AT1G14390, AT1G14430,
AT1G14455, AT1G14490, AT1G14518, AT1G14549, AT1G14560, AT1G14570, AT1G14580, AT1G14600, AT1G14630, AT1G14640, AT1G14670, AT1G14686, AT1G14688, AT1G14710, AT1G14730, AT1G14755, AT1G14780, AT1G14810, AT1G14820, AT1G14890, AT1G14910, AT1G14930, AT1G14940, AT1G14950, AT1G14960,
AT1G14970, AT1G14990, AT1G15030, AT1G15120, AT1G15130, AT1G15165, AT1G15175, AT1G15190, AT1G15230, AT1G15280, AT1G15330, AT1G15370, AT1G15480, AT1G15490, AT1G15530, AT1G15540, AT1G15560, AT1G15590, AT1G15610, AT1G15620, AT1G15640, AT1G15650, AT1G15670, AT1G15680, AT1G15730,
AT1G15740, AT1G15757, AT1G15800, AT1G15810, AT1G15825, AT1G15830, AT1G15840, AT1G15850, AT1G15870, AT1G16000, AT1G16020, AT1G16025, AT1G16100, AT1G16170, AT1G16210, AT1G16250, AT1G16310, AT1G16320, AT1G16445, AT1G16450, AT1G16489, AT1G16500, AT1G16510, AT1G16515, AT1G16550,
AT1G16650, AT1G16670, AT1G16790, AT1G16870, AT1G16905, AT1G16950, AT1G17080, AT1G17130, AT1G17145, AT1G17147, AT1G17150, AT1G17200, AT1G17230, AT1G17270, AT1G17277, AT1G17285, AT1G17300, AT1G17340, AT1G17345, AT1G17360, AT1G17430, AT1G17450, AT1G17615, AT1G17630, AT1G17640,
AT1G17790, AT1G17860, AT1G17910, AT1G17930, AT1G17940, AT1G17960, AT1G18050, AT1G18060, AT1G18070, AT1G18090, AT1G18120, AT1G18160, AT1G18170, AT1G18265, AT1G18270, AT1G18280, AT1G18310, AT1G18335, AT1G18382, AT1G18470, AT1G18530, AT1G18550, AT1G18560, AT1G18660, AT1G18700,
AT1G18720, AT1G18735, AT1G18740, AT1G18745, AT1G18760, AT1G18770, AT1G18810, AT1G18900, AT1G18910, AT1G18940, AT1G18950, AT1G18980, AT1G18990, AT1G19000, AT1G19060, AT1G19110, AT1G19115, AT1G19170, AT1G19190, AT1G19200, AT1G19230, AT1G19240, AT1G19310, AT1G19330, AT1G19340,
AT1G19370, AT1G19376, AT1G19380, AT1G19390, AT1G19396, AT1G19397, AT1G19420, AT1G19450, AT1G19490, AT1G19550, AT1G19560, AT1G19620, AT1G19650, AT1G19660, AT1G19690, AT1G19715, AT1G19720, AT1G19750, AT1G19830, AT1G19835, AT1G19840, AT1G19860, AT1G19880, AT1G19900, AT1G19930,
AT1G19968, AT1G19980, AT1G20015, AT1G20060, AT1G20110, AT1G20135, AT1G20150, AT1G20220, AT1G20225, AT1G20300, AT1G20360, AT1G20370, AT1G20380, AT1G20400, AT1G20405, AT1G20470, AT1G20480, AT1G20490, AT1G20530, AT1G20540, AT1G20550, AT1G20580, AT1G20640, AT1G20657, AT1G20670,
AT1G20730, AT1G20740, AT1G20750, AT1G20770, AT1G20790, AT1G20800, AT1G20816, AT1G20823, AT1G20880, AT1G20910, AT1G20920, AT1G20925, AT1G20940, AT1G20950, AT1G20967, AT1G20970, AT1G20990, AT1G21000, AT1G21010, AT1G21020, AT1G21050, AT1G21070, AT1G21140, AT1G21220, AT1G21260,
AT1G21323, AT1G21326, AT1G21327, AT1G21330, AT1G21340, AT1G21370, AT1G21400, AT1G21420, AT1G21440, AT1G21475, AT1G21480, AT1G21510, AT1G21528, AT1G21530, AT1G21540, AT1G21550, AT1G21560, AT1G21580, AT1G21590, AT1G21610, AT1G21630, AT1G21651, AT1G21660, AT1G21670, AT1G21680,
AT1G21722, AT1G21730, AT1G21738, AT1G21740, AT1G21790, AT1G21810, AT1G21920, AT1G21925, AT1G21928, AT1G21930, AT1G21950, AT1G21960, AT1G21975, AT1G21990, AT1G22010, AT1G22030, AT1G22060, AT1G22065, AT1G22067, AT1G22120, AT1G22160, AT1G22170, AT1G22180, AT1G22190, AT1G22250,
AT1G22350, AT1G22403, AT1G22410, AT1G22420, AT1G22440, AT1G22460, AT1G22470, AT1G22480, AT1G22490, AT1G22510, AT1G22520, AT1G22540, AT1G22550, AT1G22570, AT1G22600, AT1G22610, AT1G22630, AT1G22660, AT1G22670, AT1G22700, AT1G22720, AT1G22750, AT1G22800, AT1G22860, AT1G22870,
AT1G22882, AT1G22885, AT1G22890, AT1G22900, AT1G22910, AT1G22930, AT1G22950, AT1G22960, AT1G22970, AT1G22980, AT1G23000, AT1G23030, AT1G23037, AT1G23050, AT1G23100, AT1G23110, AT1G23160, AT1G23200, AT1G23201, AT1G23230, AT1G23240, AT1G23250, AT1G23300, AT1G23340, AT1G23350,
AT1G23450, AT1G23460, AT1G23500, AT1G23600, AT1G23620, AT1G23650, AT1G23670, AT1G23710, AT1G23724, AT1G23750, AT1G23770, AT1G23780, AT1G23880, AT1G23890, AT1G23910, AT1G23940, AT1G23960, AT1G23970, AT1G23980, AT1G23990, AT1G24095, AT1G24140, AT1G24148, AT1G24159, AT1G24250,
AT1G24265, AT1G24267, AT1G24290, AT1G24310, AT1G24320, AT1G24350, AT1G24388, AT1G24405, AT1G24485, AT1G24530, AT1G24560, AT1G24575, AT1G24600, AT1G24610, AT1G24640, AT1G24650, AT1G24657, AT1G24733, AT1G24792, AT1G25240, AT1G25260, AT1G25275, AT1G25320, AT1G25360, AT1G25370,
AT1G25375, AT1G25390, AT1G25400, AT1G25420, AT1G25422, AT1G25460, AT1G25500, AT1G25530, AT1G25550, AT1G25570, AT1G26090, AT1G26100, AT1G26140, AT1G26170, AT1G26200, AT1G26208, AT1G26218, AT1G26220, AT1G26240, AT1G26270, AT1G26290, AT1G26370, AT1G26410, AT1G26460, AT1G26470,
AT1G26490, AT1G26500, AT1G26510, AT1G26520, AT1G26530, AT1G26540, AT1G26550, AT1G26558, AT1G26590, AT1G26620, AT1G26650, AT1G26660, AT1G26680, AT1G26720, AT1G26730, AT1G26761, AT1G26762, AT1G26773, AT1G26796, AT1G26911, AT1G26916, AT1G26920, AT1G26921, AT1G26930, AT1G26940,
AT1G26970, AT1G26976, AT1G27000, AT1G27030, AT1G27040, AT1G27050, AT1G27060, AT1G27070, AT1G27090, AT1G27100, AT1G27110, AT1G27120, AT1G27135, AT1G27150, AT1G27160, AT1G27180, AT1G27190, AT1G27210, AT1G27220, AT1G27385, AT1G27420, AT1G27430, AT1G27435, AT1G27461, AT1G27470,
AT1G27530, AT1G27580, AT1G27590, AT1G27595, AT1G27660, AT1G27670, AT1G27690, AT1G27695, AT1G27750, AT1G27752, AT1G27820, AT1G27850, AT1G27860, AT1G27880, AT1G27890, AT1G27900, AT1G27990, AT1G28000, AT1G28070, AT1G28080, AT1G28090, AT1G28120, AT1G28135, AT1G28150, AT1G28190,
AT1G28240, AT1G28250, AT1G28304, AT1G28307, AT1G28310, AT1G28327, AT1G28350, AT1G28390, AT1G28400, AT1G28447, AT1G28500, AT1G28530, AT1G28570, AT1G28580, AT1G28590, AT1G28600, AT1G28630, AT1G28640, AT1G28680, AT1G28690, AT1G28760, AT1G28780, AT1G28815, AT1G28920, AT1G28990,
AT1G29000, AT1G29010, AT1G29025, AT1G29030, AT1G29060, AT1G29070, AT1G29080, AT1G29090, AT1G29100, AT1G29110, AT1G29120, AT1G29140, AT1G29160, AT1G29190, AT1G29220, AT1G29240, AT1G29270, AT1G29290, AT1G29320, AT1G29370, AT1G29380, AT1G29430, AT1G29460, AT1G29465, AT1G29480,
AT1G29500, AT1G29520, AT1G29530, AT1G29550, AT1G29570, AT1G29600, AT1G29640, AT1G29660, AT1G29670, AT1G29680, AT1G29715, AT1G29720, AT1G29730, AT1G29740, AT1G29760, AT1G29770, AT1G29780, AT1G29785, AT1G29790, AT1G29830, AT1G29840, AT1G29870, AT1G29950, AT1G29980, AT1G30016,
AT1G30050, AT1G30080, AT1G30090, AT1G30130, AT1G30160, AT1G30170, AT1G30180, AT1G30190, AT1G30200, AT1G30240, AT1G30250, AT1G30260, AT1G30280, AT1G30282, AT1G30290, AT1G30300, AT1G30320, AT1G30340, AT1G30350, AT1G30430, AT1G30470, AT1G30473, AT1G30475, AT1G30540, AT1G30550,
AT1G30580, AT1G30590, AT1G30600, AT1G30640, AT1G30660, AT1G30670, AT1G30680, AT1G30690, AT1G30710, AT1G30720, AT1G30730, AT1G30740, AT1G30750, AT1G30757, AT1G30780, AT1G30790, AT1G30795, AT1G30800, AT1G30814, AT1G30820, AT1G30845, AT1G30860, AT1G30870, AT1G30921, AT1G30925,
AT1G30940, AT1G30945, AT1G31000, AT1G31030, AT1G31040, AT1G31050, AT1G31072, AT1G31080, AT1G31090, AT1G31150, AT1G31163, AT1G31240, AT1G31258, AT1G31300, AT1G31310, AT1G31319, AT1G31400, AT1G31430, AT1G31450, AT1G31485, AT1G31510, AT1G31550, AT1G31620, AT1G31670, AT1G31690,
AT1G31710, AT1G31720, AT1G31730, AT1G31772, AT1G31780, AT1G31790, AT1G31835, AT1G31840, AT1G31870, AT1G31875, AT1G31910, AT1G31940, AT1G31950, AT1G31983, AT1G31990, AT1G32020, AT1G32049, AT1G32110, AT1G32120, AT1G32172, AT1G32190, AT1G32280, AT1G32337, AT1G32385, AT1G32415,
AT1G32460, AT1G32530, AT1G32583, AT1G32585, AT1G32630, AT1G32650, AT1G32670, AT1G32680, AT1G32690, AT1G32700, AT1G32730, AT1G32740, AT1G32760, AT1G32763, AT1G32780, AT1G32860, AT1G32890, AT1G32910, AT1G32920, AT1G32930, AT1G32950, AT1G32970, AT1G33020, AT1G33080, AT1G33090,
AT1G33100, AT1G33110, AT1G33120, AT1G33200, AT1G33220, AT1G33230, AT1G33250, AT1G33260, AT1G33265, AT1G33290, AT1G33320, AT1G33330, AT1G33360, AT1G33370, AT1G33415, AT1G33430, AT1G33440, AT1G33450, AT1G33480, AT1G33500, AT1G33510, AT1G33530, AT1G33550, AT1G33590, AT1G33600,
AT1G33612, AT1G33615, AT1G33640, AT1G33660, AT1G33670, AT1G33680, AT1G33700, AT1G33710, AT1G33743, AT1G33780, AT1G33785, AT1G33810, AT1G33811, AT1G33817, AT1G33850, AT1G33855, AT1G33870, AT1G33900, AT1G33910, AT1G33925, AT1G33930, AT1G33950, AT1G33970, AT1G34030, AT1G34040,
AT1G34042, AT1G34047, AT1G34050, AT1G34060, AT1G34095, AT1G34097, AT1G34110, AT1G34160, AT1G34200, AT1G34220, AT1G34250, AT1G34300, AT1G34315, AT1G34350, AT1G34360, AT1G34405, AT1G34418, AT1G34419, AT1G34420, AT1G34470, AT1G34510, AT1G34520, AT1G34530, AT1G34545, AT1G34570,
AT1G34575, AT1G34580, AT1G34590, AT1G34640, AT1G34660, AT1G34750, AT1G34770, AT1G34844, AT1G35060, AT1G35110, AT1G35180, AT1G35186, AT1G35190, AT1G35200, AT1G35210, AT1G35220, AT1G35270, AT1G35290, AT1G35330, AT1G35333, AT1G35340, AT1G35350, AT1G35365, AT1G35370, AT1G35405,
AT1G35420, AT1G35430, AT1G35510, AT1G35516, AT1G35537, AT1G35545, AT1G35560, AT1G35570, AT1G35590, AT1G35610, AT1G35612, AT1G35625, AT1G35663, AT1G35700, AT1G35710, AT1G35745, AT1G35780, AT1G35830, AT1G35840, AT1G35880, AT1G35890, AT1G35900, AT1G35960, AT1G35980, AT1G35990,
AT1G36010, AT1G36050, AT1G36060, AT1G36070, AT1G36105, AT1G36150, AT1G36190, AT1G36210, AT1G36225, AT1G36280, AT1G36320, AT1G36360, AT1G36395, AT1G36510, AT1G36530, AT1G36630, AT1G36640, AT1G36690, AT1G36720, AT1G36795, AT1G36840, AT1G36880, AT1G36942, AT1G36970, AT1G36980,
AT1G37030, AT1G37035, AT1G37040, AT1G37090, AT1G37120, AT1G37999, AT1G38131, AT1G38440, AT1G40097, AT1G41840, AT1G41930, AT1G42120, AT1G42310, AT1G42350, AT1G42390, AT1G42396, AT1G42420, AT1G42430, AT1G42440, AT1G42450, AT1G42460, AT1G42470, AT1G42480, AT1G42490, AT1G42525,
AT1G42590, AT1G42650, AT1G42816, AT1G42924, AT1G42980, AT1G43005, AT1G43020, AT1G43030, AT1G43040, AT1G43120, AT1G43140, AT1G43145, AT1G43150, AT1G43245, AT1G43320, AT1G43415, AT1G43502, AT1G43575, AT1G43580, AT1G43610, AT1G43630, AT1G43690, AT1G43763, AT1G43765, AT1G43781,
AT1G43810, AT1G43860, AT1G43883, AT1G43886, AT1G43940, AT1G43980, AT1G43997, AT1G44000, AT1G44010, AT1G44020, AT1G44045, AT1G44050, AT1G44080, AT1G44085, AT1G44094, AT1G44125, AT1G44150, AT1G44191, AT1G44382, AT1G44414, AT1G44478, AT1G44542, AT1G44608, AT1G44740, AT1G44760,
AT1G44770, AT1G44780, AT1G44790, AT1G44810, AT1G44820, AT1G44830, AT1G44840, AT1G44890, AT1G44920, AT1G44940, AT1G44970, AT1G44990, AT1G45000, AT1G45010, AT1G45063, AT1G45110, AT1G45120, AT1G45150, AT1G45160, AT1G45231, AT1G45236, AT1G45246, AT1G45248, AT1G45332, AT1G45688,
AT1G45904, AT1G46048, AT1G46192, AT1G46552, AT1G46840, AT1G46984, AT1G47278, AT1G47300, AT1G47330, AT1G47340, AT1G47370, AT1G47389, AT1G47405, AT1G47440, AT1G47460, AT1G47480, AT1G47497, AT1G47530, AT1G47570, AT1G47578, AT1G47595, AT1G47606, AT1G47610, AT1G47655, AT1G47670,
AT1G47740, AT1G47765, AT1G47770, AT1G47780, AT1G47790, AT1G47810, AT1G47820, AT1G47830, AT1G47860, AT1G47900, AT1G47910, AT1G47930, AT1G47940, AT1G47946, AT1G47980, AT1G48010, AT1G48040, AT1G48060, AT1G48080, AT1G48090, AT1G48095, AT1G48100, AT1G48120, AT1G48170, AT1G48210,
AT1G48230, AT1G48250, AT1G48268, AT1G48280, AT1G48330, AT1G48360, AT1G48390, AT1G48400, AT1G48430, AT1G48460, AT1G48490, AT1G48530, AT1G48580, AT1G48610, AT1G48640, AT1G48650, AT1G48690, AT1G48730, AT1G48745, AT1G48780, AT1G48840, AT1G48860, AT1G48912, AT1G48950, AT1G48960,
AT1G48990, AT1G49000, AT1G49010, AT1G49015, AT1G49030, AT1G49100, AT1G49150, AT1G49170, AT1G49180, AT1G49230, AT1G49250, AT1G49260, AT1G49310, AT1G49350, AT1G49370, AT1G49420, AT1G49450, AT1G49470, AT1G49475, AT1G49490, AT1G49500, AT1G49520, AT1G49570, AT1G49580, AT1G49590,
AT1G49610, AT1G49640, AT1G49650, AT1G49700, AT1G49730, AT1G49740, AT1G49750, AT1G49800, AT1G49832, AT1G49840, AT1G49850, AT1G49900, AT1G49920, AT1G49975, AT1G49980, AT1G49990, AT1G50020, AT1G50040, AT1G50050, AT1G50120, AT1G50130, AT1G50140, AT1G50180, AT1G50220, AT1G50270,
AT1G50340, AT1G50380, AT1G50400, AT1G50410, AT1G50450, AT1G50470, AT1G50510, AT1G50580, AT1G50590, AT1G50603, AT1G50650, AT1G50659, AT1G50670, AT1G50730, AT1G50732, AT1G50750, AT1G50760, AT1G50780, AT1G50790, AT1G50830, AT1G50910, AT1G50920, AT1G50930, AT1G50954, AT1G50970,
AT1G51000, AT1G51030, AT1G51085, AT1G51120, AT1G51130, AT1G51160, AT1G51172, AT1G51210, AT1G51230, AT1G51250, AT1G51300, AT1G51310, AT1G51320, AT1G51350, AT1G51355, AT1G51370, AT1G51380, AT1G51410, AT1G51430, AT1G51530, AT1G51560, AT1G51570, AT1G51580, AT1G51620, AT1G51670,
AT1G51730, AT1G51745, AT1G51750, AT1G51790, AT1G51805, AT1G51810, AT1G51820, AT1G51830, AT1G51850, AT1G51870, AT1G51900, AT1G51910, AT1G51970, AT1G51980, AT1G52000, AT1G52050, AT1G52060, AT1G52085, AT1G52120, AT1G52130, AT1G52140, AT1G52155, AT1G52190, AT1G52200, AT1G52211,
AT1G52270, AT1G52300, AT1G52310, AT1G52315, AT1G52325, AT1G52342, AT1G52343, AT1G52347, AT1G52360, AT1G52370, AT1G52390, AT1G52415, AT1G52420, AT1G52470, AT1G52490, AT1G52510, AT1G52530, AT1G52540, AT1G52565, AT1G52590, AT1G52600, AT1G52620, AT1G52630, AT1G52650, AT1G52660,
AT1G52670, AT1G52700, AT1G52780, AT1G52810, AT1G52820, AT1G52840, AT1G52857, AT1G52870, AT1G52900, AT1G52905, AT1G52910, AT1G52960, AT1G52990, AT1G53039, AT1G53050, AT1G53060, AT1G53070, AT1G53100, AT1G53163, AT1G53180, AT1G53190, AT1G53210, AT1G53233, AT1G53350, AT1G53366,
AT1G53400, AT1G53410, AT1G53420, AT1G53430, AT1G53440, AT1G53450, AT1G53530, AT1G53550, AT1G53560, AT1G53600, AT1G53610, AT1G53620, AT1G53630, AT1G53633, AT1G53640, AT1G53645, AT1G53690, AT1G53780, AT1G53930, AT1G53935, AT1G53950, AT1G53970, AT1G53980, AT1G54010, AT1G54020,
AT1G54050, AT1G54070, AT1G54095, AT1G54110, AT1G54120, AT1G54200, AT1G54215, AT1G54217, AT1G54240, AT1G54280, AT1G54320, AT1G54355, AT1G54410, AT1G54420, AT1G54440, AT1G54450, AT1G54460, AT1G54500, AT1G54520, AT1G54530, AT1G54540, AT1G54550, AT1G54600, AT1G54700, AT1G54720,
AT1G54730, AT1G54770, AT1G54790, AT1G54820, AT1G54850, AT1G54860, AT1G54870, AT1G54920, AT1G54926, AT1G54955, AT1G54980, AT1G55030, AT1G55040, AT1G55045, AT1G55070, AT1G55090, AT1G55100, AT1G55175, AT1G55200, AT1G55210, AT1G55240, AT1G55260, AT1G55280, AT1G55290, AT1G55340,
AT1G55360, AT1G55365, AT1G55410, AT1G55450, AT1G55525, AT1G55530, AT1G55535, AT1G55546, AT1G55550, AT1G55590, AT1G55615, AT1G55625, AT1G55680, AT1G55690, AT1G55700, AT1G55750, AT1G55760, AT1G55770, AT1G55790, AT1G55830, AT1G55880, AT1G55928, AT1G55930, AT1G55964, AT1G56020,
AT1G56030, AT1G56060, AT1G56120, AT1G56130, AT1G56140, AT1G56150, AT1G56165, AT1G56210, AT1G56220, AT1G56230, AT1G56233, AT1G56270, AT1G56290, AT1G56300, AT1G56310, AT1G56320, AT1G56350, AT1G56380, AT1G56385, AT1G56400, AT1G56423, AT1G56470, AT1G56480, AT1G56490, AT1G56540,
AT1G56605, AT1G56630, AT1G56640, AT1G56670, AT1G56690, AT1G56700, AT1G56710, AT1G56720, AT1G57580, AT1G57590, AT1G57613, AT1G57620, AT1G57650, AT1G57660, AT1G57670, AT1G57700, AT1G57720, AT1G57760, AT1G57770, AT1G57775, AT1G57790, AT1G57830, AT1G57835, AT1G57840, AT1G57906,
AT1G57980, AT1G58007, AT1G58020, AT1G58025, AT1G58037, AT1G58040, AT1G58050, AT1G58055, AT1G58060, AT1G58070, AT1G58090, AT1G58150, AT1G58170, AT1G58220, AT1G58230, AT1G58235, AT1G58242, AT1G58245, AT1G58248, AT1G58265, AT1G58280, AT1G58320, AT1G58390, AT1G58410, AT1G58420,
AT1G58460, AT1G58561, AT1G58590, AT1G58643, AT1G59453, AT1G59535, AT1G59550, AT1G59570, AT1G59660, AT1G59675, AT1G59710, AT1G59740, AT1G59770, AT1G59790, AT1G59910, AT1G59970, AT1G60000, AT1G60010, AT1G60060, AT1G60070, AT1G60075, AT1G60110, AT1G60130, AT1G60150, AT1G60160,
AT1G60180, AT1G60240, AT1G60360, AT1G60380, AT1G60400, AT1G60420, AT1G60460, AT1G60480, AT1G60505, AT1G60580, AT1G60590, AT1G60610, AT1G60630, AT1G60640, AT1G60670, AT1G60680, AT1G60690, AT1G60760, AT1G60783, AT1G60890, AT1G60990, AT1G60995, AT1G61050, AT1G61080, AT1G61097,
AT1G61105, AT1G61170, AT1G61230, AT1G61240, AT1G61255, AT1G61260, AT1G61270, AT1G61353, AT1G61400, AT1G61420, AT1G61460, AT1G61475, AT1G61490, AT1G61575, AT1G61590, AT1G61600, AT1G61610, AT1G61650, AT1G61665, AT1G61670, AT1G61710, AT1G61740, AT1G61750, AT1G61760, AT1G61790,
AT1G61795, AT1G61830, AT1G61840, AT1G61850, AT1G61880, AT1G61890, AT1G61900, AT1G61920, AT1G61930, AT1G61960, AT1G61970, AT1G61990, AT1G62010, AT1G62045, AT1G62050, AT1G62070, AT1G62095, AT1G62120, AT1G62130, AT1G62181, AT1G62190, AT1G62250, AT1G62270, AT1G62290, AT1G62301,
AT1G62305, AT1G62310, AT1G62320, AT1G62330, AT1G62333, AT1G62350, AT1G62370, AT1G62420, AT1G62450, AT1G62480, AT1G62510, AT1G62660, AT1G62680, AT1G62760, AT1G62766, AT1G62780, AT1G62820, AT1G62840, AT1G62850, AT1G62860, AT1G62870, AT1G62880, AT1G62914, AT1G62920, AT1G62950,
AT1G62970, AT1G62975, AT1G62981, AT1G63010, AT1G63040, AT1G63070, AT1G63080, AT1G63100, AT1G63105, AT1G63110, AT1G63170, AT1G63205, AT1G63230, AT1G63295, AT1G63300, AT1G63330, AT1G63340, AT1G63420, AT1G63470, AT1G63480, AT1G63490, AT1G63520, AT1G63570, AT1G63590, AT1G63600,
AT1G63610, AT1G63630, AT1G63640, AT1G63720, AT1G63730, AT1G63770, AT1G63810, AT1G63820, AT1G63840, AT1G63850, AT1G63855, AT1G63860, AT1G63870, AT1G63950, AT1G64010, AT1G64020, AT1G64050, AT1G64065, AT1G64100, AT1G64107, AT1G64130, AT1G64140, AT1G64142, AT1G64210, AT1G64250
